Gene list: CTNNB1 S33 Mutants Not Phosphorylated R-HSA-5358747
Species: Homo sapiens
Database: Enrichr library Reactome 2022
Set type: genes taking part in a curated pathway
Resource: https://reactome.org/download-data

Genes (15):
AMER1 AXIN1 CSNK1A1 CTNNB1 GSK3B PPP2CA PPP2CB PPP2R1A PPP2R1B PPP2R5A PPP2R5B PPP2R5C PPP2R5D PPP2R5E PROC
